# gamma DNA polymerase complex

Organism: Mus musculus
Source: Gene Ontology annotations
Aspect: cellular component
Evidence codes: IBA biological aspect of ancestor; IEA electronic annotation; ISO sequence orthology; ISS sequence or structural similarity

A DNA polymerase complex consisting of a large subunit, responsible for the catalytic activities, and a small accessory subunit. Functions in the replication and repair of mitochondrial DNA.

Genes annotated directly (3):
- Polg2 (polymerase (DNA directed), gamma 2, accessory subunit): part of, ISS; IBA; IEA; ISO
- Polg (polymerase (DNA directed), gamma): part of, IEA; ISS; IBA; ISO
- Dna2 (DNA replication helicase/nuclease 2): colocalizes with, ISO

Identifier: GO:0005760
Parent terms: is a DNA polymerase complex; is a mitochondrial protein-containing complex; part of mitochondrial matrix
